# DPAGT1

Organism: Homo sapiens
Source: miEAA, NPInter mature

microRNAs (8):
hsa-miR-134-5p hsa-miR-3118 hsa-miR-3129-5p hsa-miR-331-3p hsa-miR-370-3p hsa-miR-431-5p hsa-miR-6893-3p hsa-miR-760
